mitochondria dynamics pathway
Homo sapiens, Rat Genome Database Pathway Ontology annotations

The interplay of mitochondria fission and fusion and mitochondria trafficking to properly respond to cellular needs. Mitochondria tend to form reticular networks, regulated through the coordination of fission, fusion and redistribution.

Identifier: PW:0001961
Parent terms: part of mitochondria homeostasis pathway
Child terms with annotated genes: mitochondria fission pathway (8); mitochondria fusion pathway (6); mitochondria transport pathway (33)
Evidence codes: ISO sequence orthology

Genes annotated directly (1):
- PINK1 (PTEN induced kinase 1): ISO PMID:21613270

Further genes annotated to more specific terms (47):
- ACTB (actin beta)
- ACTR10 (actin related protein 10)
- ACTR1A (actin related protein 1A)
- CAPZA1 (capping actin protein of muscle Z-line subunit alpha 1)
- DCTN1 (dynactin subunit 1)
- DCTN2 (dynactin subunit 2)
- DCTN3 (dynactin subunit 3)
- DCTN4 (dynactin subunit 4)
- DCTN5 (dynactin subunit 5)
- DCTN6 (dynactin subunit 6)
- DNM1L (dynamin 1L)
- DYNC1H1 (dynein cytoplasmic 1 heavy chain 1)
- DYNC1I1 (dynein cytoplasmic 1 intermediate chain 1)
- DYNC1I2 (dynein cytoplasmic 1 intermediate chain 2)
- DYNC1LI1 (dynein cytoplasmic 1 light intermediate chain 1)
- DYNC1LI2 (dynein cytoplasmic 1 light intermediate chain 2)
- DYNLL1 (dynein light chain LC8-type 1)
- DYNLL2 (dynein light chain LC8-type 2)
- DYNLRB1 (dynein light chain roadblock-type 1)
- DYNLRB2 (dynein light chain roadblock-type 2)
- DYNLT1 (dynein light chain Tctex-type 1)
- DYNLT3 (dynein light chain Tctex-type 3)
- FEZ1 (fasciculation and elongation protein zeta 1)
- FIS1 (fission, mitochondrial 1)
- GDAP1 (ganglioside induced differentiation associated protein 1)
- KIF1B (kinesin family member 1B)
- KIF5A (kinesin family member 5A)
- KIF5B (kinesin family member 5B)
- KIF5C (kinesin family member 5C)
- MFF (mitochondrial fission factor)
- MFN1 (mitofusin 1)
- MFN2 (mitofusin 2)
- MIEF1 (mitochondrial elongation factor 1)
- MIEF2 (mitochondrial elongation factor 2)
- MTFP1 (mitochondrial fission process 1)
- OPA1 (OPA1 mitochondrial dynamin like GTPase)
- PHB2 (prohibitin 2)
- PLD6 (phospholipase D family member 6)
- RANBP2 (RAN binding protein 2)
- RHOT1 (ras homolog family member T1)
- RHOT2 (ras homolog family member T2)
- SH3GLB1 (SH3 domain containing GRB2 like, endophilin B1)
- SNPH (syntaphilin)
- STOML2 (stomatin like 2)
- SYBU (syntabulin)
- TRAK1 (trafficking kinesin protein 1)
- TRAK2 (trafficking kinesin protein 2)
